Organism: Homo sapiens
Source: Harmonizome dataset GAD Gene-Disease Associations
Set type: disease
Association: gene-disease associations curated from genetic association studies
Measurement: genetic association by data aggregation from genome-wide association and other genetic association studies

Genes (20):
- ACVR1 (activin A receptor type 1)
- AR (androgen receptor)
- CGB5 (chorionic gonadotropin subunit beta 5)
- CYP17A1 (cytochrome P450 family 17 subfamily A member 1)
- CYP19A1 (cytochrome P450 family 19 subfamily A member 1)
- ESR1 (estrogen receptor 1)
- ESR2 (estrogen receptor 2)
- FBLN1 (fibulin 1)
- FSHR (follicle stimulating hormone receptor)
- INHA (inhibin subunit alpha)
- LHCGR (luteinizing hormone/choriogonadotropin receptor)
- NR3C1 (nuclear receptor subfamily 3 group C member 1)
- PAPPA (pappalysin 1)
- PGR (progesterone receptor)
- PRL (prolactin)
- PRLR (prolactin receptor)
- SERPINA6 (serpin family A member 6)
- SHBG (sex hormone binding globulin)
- THRB (thyroid hormone receptor beta)
- TSHR (thyroid stimulating hormone receptor)

Gene list: abortion, habitual; infertility, female
disease cluster belonging to disease group reproduction (Genetic Association Database)
